Homocystinuria-megaloblastic anemia cblD type
Homo sapiens, Rat Genome Database disease ontology annotations

Identifier: DOID:9009229
Synonyms: HMAD; Homocystinuria, cblD type, variant 1
Parent terms: is a Homocystinuria-Megaloblastic Anemia
Evidence codes: IAGP association of genotype and phenotype

Genes annotated directly (1):
- MMADHC (metabolism of cobalamin associated D): IAGP from ClinVar; IAGP from OMIM
